Organism: Bos taurus
Source: Gene Ontology annotations
Aspect: molecular function
Evidence codes: IBA biological aspect of ancestor; IEA electronic annotation; ISS sequence or structural similarity

Genes annotated directly (1):
- NAXD (NAD(P)HX dehydratase): enables, IEA; ISS; IBA

GO term: ATP-dependent NAD(P)H-hydrate dehydratase activity
Catalysis of the reaction: (6S)-6beta-hydroxy-1,4,5,6-tetrahydronicotinamide adenine dinucleotide + ATP = ADP + H+ + NAD(P)H + phosphate.
Identifier: GO:0047453
Synonyms: ATP-dependent H(4)NAD(P)OH dehydratase activity; ATP-dependent H4NAD(P)OH dehydratase activity
Parent terms: is a hydro-lyase activity
